# Monosomy 9q22.3 syndrome

Organism: Homo sapiens
Source: Orphanet rare diseases and associated genes

Interstitial 9q22.3 microdeletion is associated with a phenotype including macrocephaly, overgrowth and trigonocephaly. Psychomotor delay, hyperactivity and distinctive facial features were also observed. It has been described in two unrelated children.

Associated genes (1):
- PTCH1 (patched 1): role in the phenotype, PMID:23169491

Identifier: ORPHA:77301
Parent terms: is a Partial deletion of the long arm of chromosome 9 syndrome; is a Syndromic genetic disorder with strabismus; is a Syndromic disorder with strabismus
